Organism: Homo sapiens
Source: ChEA3 tissue library, retina
Content: genes co-expressed with the factor in samples of this tissue

Co-expressed genes (300):
BMAL2, TACC3, GINS4, GTSE1, PRR11, NRGN, PLEKHN1, C12orf75, TFDP1, KIF23, STEAP1, TROAP, RECQL, CKAP2L, DLGAP5, CIT, E2F7, CEP55, CFL1, SHCBP1, FOSL1, KIF20A, NCAPD2, MT2A, CORO1C,
UHRF1, MELK, RACGAP1, STEAP1B, DTYMK, ADK, HERC4, EIF5A, CDCA8, SH2B3, CENPW, ANLN, IQGAP3, APOBEC3B, HMGA1, MT1E, CDCA2, BUB1, PHLDA2, CDKN3, ERCC6L, SDC1, TMEM44, CENPA, STAT6,
ARHGAP11A, KIF20B, PLK1, ITPKA, BATF3, MTFR2, ERLIN1, GLRX3, HJURP, DIAPH3, ATP8B1, TK1, NIBAN2, LMNB2, CPNE7, TMEM71, ANXA2, UGCG, FMNL3, ACTR3, CPOX, SKA3, EVI2A, DNMT1, TRIM14,
NCAPG2, CKLF-CMTM1, ARF6, PLCB3, AXL, RPSAP52, PRC1, KIF18B, POC1A, PBK, BUB1B, UCN2, PSMD2, HROB, NPM1P9, TMEM233, SAPCD2, NDE1, ATP5MC1P4, GLIPR1, CENPI, SACK1D, HYI, NCAPH, BUB3,
IFNWP19, CENPE, RRM2, CFAP45, ASF1B, CDC42EP3, TRIM6, CENPO, CBFB, PCLAF, SERINC2, RRS1, NMT2, PPRC1, POP1, NKX2-5, IKBIP, TPX2, PPP1R14B, NDC80, ARL4C, KIF11, MKI67, MARCHF4, FHL2,
LRRC8E, FXYD5, TONSL, FHOD1, ANO10, UBE2C, SERPINB8, S100A16, CGB8, AURKB, RAB35, CDK2, ELK3, PALM2AKAP2, TOMM34, KIF14, MYOF, CENPN, MME, STEAP3, EDEM1, XKR3, KIF4A, S100A3, SZRD1,
RAD21L1, PIMREG, CPA3, PLA2G12AP1, AC098614.2, ABC13-47488600E17.1, VPS26A, INCENP, RUMY2, NAP1L4P1, C1QTNF2, PA2G4, UBASH3B, RAD54L, SAE1, RASA3, RHNO1, TYMS, PARPBP, CDCA5, CBR3, GPR39, SLC22A4, AMIGO2, YY2,
ALX1, CCNA2, ZWINT, CLIC1, IRX3, IGKV1OR-2, RUMY3, AP1S1, FRMD6, CAP1, DEPDC1, AOX1, IFNE, CDC20, ECT2, RAP1B, CCBE1, SH3BP4, AC243687.1, DDIAS, LGALS1, FMNL1, SMAGP, KPNB1, AURKA,
PLIN3, NKX3-2, DPP9, PPM1F, PPIA, RP11-1070B7.2, MICB, TMEM270, MAP7D3, GALNT7, ANKRD1, COL13A1, IKBKE, CTB-60B18.15, TPM4, WBP1LP2, KPNA2, MLPH, NMU, CDCA4, CIP2A, STK17A, NAA50, CALHM2, CAPN2,
HASPIN, KIAA1549L, NEIL3, KMT5A, REXO2, PABPC4, ACTB, PHLDA1, TXNRD1, ARPC1B, YWHABP2, SGO2, NCAPG, PCNPP3, PFN1, CTB-60B18.6, MBNL1, RPL18AP7, PKMYT1, MSN, RP11-373E16.1, RP11-564P9.1, GGH, HDGF, ULBP2,
PCED1B, VEGFC, EFHD2, ACTR2, RAN, NHERF2, DCBLD2, EMP3, METAP1, GPR176, AC093616.4, TAGLN2, NETO2, PDLIM1P4, FAM86DP, TWIST2, TAP2, SLC20A1, BAX, CTTN, POLA2, TUBB6, MSRB3, GLTP, ARHGAP29,
AC013264.1, DRAP1, VASP, TRIP13, RDM1, SFRP1, FST, CCNB1, TNFRSF12A, WDR4, PHF19, CMTM1, CLCF1, WNT5B, NRP1, MTMR11, ANTXR2, ADAT3, ULBP3, GINS1, RPL29P19, CDC45, CTB-75G16.1, AC010878.3, RIN1

Transcription factor: FOXM1 (forkhead box M1)
